microRNA set: cellular response to xenobiotic stimulus (GO:0071466)
Species: Homo sapiens
Database: miEAA, GO Annotations indirect mature

microRNAs (648):
hsa-miR-34b-3p, hsa-miR-6809-3p, hsa-miR-548j-3p, hsa-miR-6802-3p, hsa-miR-151a-5p, hsa-miR-6507-3p, hsa-miR-4723-5p, hsa-miR-4280, hsa-miR-196a-5p, hsa-miR-889-5p, hsa-miR-3664-3p, hsa-miR-625-5p, hsa-miR-6887-5p, hsa-miR-3689d, hsa-miR-6756-5p, hsa-miR-122-5p, hsa-miR-548aq-3p, hsa-miR-4728-5p, hsa-miR-30c-1-3p, hsa-miR-30c-5p, hsa-miR-504-3p, hsa-miR-1285-3p, hsa-miR-378f, hsa-miR-1207-5p, hsa-miR-4752,
hsa-miR-6732-3p, hsa-miR-20b-5p, hsa-miR-4705, hsa-miR-6803-5p, hsa-miR-4289, hsa-miR-1972, hsa-miR-142-5p, hsa-miR-620, hsa-miR-487b-3p, hsa-miR-1275, hsa-miR-3149, hsa-miR-221-3p, hsa-miR-510-3p, hsa-miR-7150, hsa-miR-3913-5p, hsa-miR-6766-5p, hsa-miR-30e-5p, hsa-miR-335-5p, hsa-miR-22-3p, hsa-let-7c-5p, hsa-miR-892c-3p, hsa-miR-148a-3p, hsa-miR-195-5p, hsa-miR-125a-5p, hsa-miR-3183,
hsa-miR-4768-3p, hsa-miR-1909-3p, hsa-miR-548n, hsa-miR-26a-1-3p, hsa-miR-302a-5p, hsa-miR-34a-5p, hsa-miR-6778-5p, hsa-miR-30b-3p, hsa-miR-4697-5p, hsa-miR-19b-1-5p, hsa-miR-5197-5p, hsa-miR-5196-3p, hsa-miR-499a-3p, hsa-miR-3529-3p, hsa-miR-937-5p, hsa-miR-4316, hsa-miR-150-3p, hsa-miR-1205, hsa-miR-5787, hsa-miR-223-3p, hsa-miR-184, hsa-miR-509-5p, hsa-miR-4691-3p, hsa-miR-4668-5p, hsa-miR-3158-5p,
hsa-miR-4644, hsa-miR-539-5p, hsa-miR-3609, hsa-miR-345-3p, hsa-miR-196b-5p, hsa-miR-374a-5p, hsa-miR-6752-5p, hsa-miR-494-3p, hsa-miR-1827, hsa-miR-4323, hsa-miR-320a-3p, hsa-miR-10a-5p, hsa-miR-508-5p, hsa-miR-1291, hsa-miR-1251-3p, hsa-miR-1225-3p, hsa-miR-1268b, hsa-miR-155-5p, hsa-miR-92b-3p, hsa-miR-6821-3p, hsa-miR-3122, hsa-miR-92a-1-5p, hsa-miR-5698, hsa-miR-6083, hsa-miR-627-5p,
hsa-miR-7853-5p, hsa-miR-26a-5p, hsa-miR-383-3p, hsa-miR-1271-5p, hsa-miR-135b-5p, hsa-miR-4723-3p, hsa-miR-548ah-3p, hsa-miR-4422, hsa-miR-7159-5p, hsa-miR-6081, hsa-miR-663a, hsa-miR-30a-5p, hsa-miR-3652, hsa-miR-3622b-3p, hsa-miR-4257, hsa-miR-548x-3p, hsa-miR-4727-5p, hsa-miR-7109-5p, hsa-miR-135a-5p, hsa-miR-4700-3p, hsa-miR-3159, hsa-miR-6811-3p, hsa-miR-101-5p, hsa-miR-4468, hsa-miR-599,
hsa-miR-195-3p, hsa-miR-4721, hsa-miR-181c-5p, hsa-miR-4252, hsa-miR-4430, hsa-miR-133a-3p, hsa-miR-194-3p, hsa-miR-512-3p, hsa-miR-181b-5p, hsa-miR-1294, hsa-miR-6749-3p, hsa-miR-641, hsa-miR-6512-3p, hsa-miR-4657, hsa-miR-4676-3p, hsa-miR-6760-5p, hsa-miR-676-5p, hsa-miR-514b-5p, hsa-miR-30e-3p, hsa-miR-4647, hsa-miR-182-3p, hsa-miR-28-3p, hsa-miR-25-3p, hsa-miR-4510, hsa-miR-8071,
hsa-miR-106a-5p, hsa-miR-520a-3p, hsa-miR-1264, hsa-miR-421, hsa-miR-6769b-3p, hsa-miR-16-2-3p, hsa-miR-1247-3p, hsa-miR-4276, hsa-miR-4464, hsa-miR-1273h-5p, hsa-miR-1825, hsa-miR-330-3p, hsa-miR-513c-5p, hsa-miR-450b-3p, hsa-miR-4797-5p, hsa-miR-208b-5p, hsa-miR-215-5p, hsa-miR-497-5p, hsa-miR-655-5p, hsa-miR-619-5p, hsa-miR-887-5p, hsa-miR-6075, hsa-miR-6779-5p, hsa-miR-324-3p, hsa-miR-372-3p,
hsa-miR-199a-3p, hsa-miR-6773-3p, hsa-miR-10b-5p, hsa-miR-6852-5p, hsa-miR-302c-3p, hsa-miR-4690-5p, hsa-miR-5699-5p, hsa-let-7a-3p, hsa-miR-597-3p, hsa-miR-3689c, hsa-miR-4763-3p, hsa-miR-302e, hsa-miR-7112-5p, hsa-miR-4495, hsa-miR-2110, hsa-miR-1233-5p, hsa-miR-6165, hsa-miR-1253, hsa-miR-6851-5p, hsa-miR-5093, hsa-miR-1248, hsa-miR-138-2-3p, hsa-miR-1299, hsa-miR-4458, hsa-miR-181a-5p,
hsa-miR-92a-3p, hsa-miR-222-5p, hsa-miR-6513-5p, hsa-miR-3135b, hsa-miR-6842-5p, hsa-miR-8074, hsa-miR-3691-3p, hsa-miR-33a-5p, hsa-miR-6134, hsa-miR-192-5p, hsa-miR-3065-5p, hsa-miR-505-5p, hsa-miR-5001-5p, hsa-miR-1343-3p, hsa-miR-3613-3p, hsa-miR-486-5p, hsa-miR-873-5p, hsa-miR-548au-3p, hsa-miR-4670-5p, hsa-miR-516b-3p, hsa-miR-214-3p, hsa-miR-519d-3p, hsa-miR-638, hsa-miR-6129, hsa-miR-885-3p,
hsa-miR-670-5p, hsa-miR-302a-3p, hsa-miR-6727-3p, hsa-miR-17-5p, hsa-miR-3185, hsa-miR-6791-5p, hsa-miR-6086, hsa-miR-762, hsa-miR-29a-3p, hsa-miR-6130, hsa-miR-20a-5p, hsa-miR-27a-3p, hsa-miR-633, hsa-miR-4753-3p, hsa-miR-7844-5p, hsa-miR-6769a-3p, hsa-miR-4432, hsa-miR-4682, hsa-miR-1286, hsa-miR-4796-3p, hsa-miR-1249-5p, hsa-miR-4651, hsa-miR-27a-5p, hsa-miR-665, hsa-miR-4493,
hsa-miR-4516, hsa-miR-4324, hsa-miR-371a-3p, hsa-miR-580-5p, hsa-miR-548c-3p, hsa-miR-4743-5p, hsa-miR-3074-5p, hsa-miR-4418, hsa-miR-5590-3p, hsa-miR-222-3p, hsa-miR-6780a-5p, hsa-miR-6729-3p, hsa-miR-23a-3p, hsa-miR-7106-3p, hsa-miR-4446-3p, hsa-miR-7107-3p, hsa-miR-450a-1-3p, hsa-miR-7110-5p, hsa-miR-3136-3p, hsa-miR-520c-3p, hsa-let-7i-5p, hsa-let-7b-5p, hsa-miR-4251, hsa-miR-6803-3p, hsa-miR-4524b-3p,
hsa-miR-4660, hsa-miR-5010-5p, hsa-miR-193b-3p, hsa-let-7g-5p, hsa-miR-7-5p, hsa-miR-877-3p, hsa-miR-4769-3p, hsa-miR-4655-3p, hsa-miR-6797-5p, hsa-miR-323a-3p, hsa-miR-4300, hsa-miR-429, hsa-miR-526b-3p, hsa-miR-125b-1-3p, hsa-miR-1270, hsa-miR-181d-5p, hsa-miR-410-3p, hsa-miR-608, hsa-miR-4733-5p, hsa-miR-423-5p, hsa-miR-6777-3p, hsa-miR-483-3p, hsa-miR-199b-3p, hsa-miR-149-3p, hsa-miR-875-3p,
hsa-miR-6070, hsa-miR-30b-5p, hsa-miR-204-5p, hsa-miR-5047, hsa-miR-145-5p, hsa-miR-4726-5p, hsa-miR-636, hsa-miR-6814-5p, hsa-miR-328-5p, hsa-miR-212-3p, hsa-miR-6880-5p, hsa-miR-1227-3p, hsa-miR-150-5p, hsa-miR-4722-3p, hsa-miR-6788-5p, hsa-miR-200a-3p, hsa-miR-6865-3p, hsa-miR-300, hsa-miR-5007-5p, hsa-miR-4732-3p, hsa-miR-7111-3p, hsa-miR-212-5p, hsa-miR-4492, hsa-miR-3620-3p, hsa-miR-4498,
hsa-miR-3157-5p, hsa-miR-4512, hsa-miR-92a-2-5p, hsa-miR-335-3p, hsa-miR-4699-3p, hsa-miR-5586-5p, hsa-miR-126-5p, hsa-miR-7162-5p, hsa-miR-612, hsa-miR-6783-3p, hsa-miR-4795-5p, hsa-miR-5193, hsa-miR-6784-5p, hsa-miR-3617-5p, hsa-miR-342-3p, hsa-miR-3924, hsa-miR-136-5p, hsa-miR-766-3p, hsa-miR-362-3p, hsa-miR-4525, hsa-miR-6745, hsa-miR-29c-3p, hsa-miR-1296-3p, hsa-miR-562, hsa-miR-1304-3p,
hsa-miR-509-3-5p, hsa-miR-378c, hsa-miR-26b-5p, hsa-miR-6833-5p, hsa-miR-630, hsa-miR-5587-3p, hsa-miR-328-3p, hsa-miR-4725-3p, hsa-miR-4488, hsa-miR-593-5p, hsa-miR-329-5p, hsa-miR-1278, hsa-miR-6079, hsa-miR-6835-3p, hsa-miR-3689a-3p, hsa-miR-3622a-3p, hsa-miR-30d-3p, hsa-miR-3133, hsa-miR-548aj-3p, hsa-miR-16-5p, hsa-miR-6775-3p, hsa-miR-5580-5p, hsa-miR-28-5p, hsa-miR-4731-5p, hsa-miR-4650-5p,
hsa-miR-6843-3p, hsa-miR-4491, hsa-miR-7847-3p, hsa-miR-302d-5p, hsa-miR-4269, hsa-miR-210-3p, hsa-miR-24-3p, hsa-miR-152-5p, hsa-miR-6883-5p, hsa-miR-4638-3p, hsa-miR-511-3p, hsa-miR-27b-3p, hsa-miR-936, hsa-miR-378b, hsa-miR-939-3p, hsa-miR-373-3p, hsa-miR-297, hsa-miR-2682-5p, hsa-miR-516a-3p, hsa-miR-6849-3p, hsa-miR-17-3p, hsa-miR-6829-5p, hsa-miR-452-5p, hsa-miR-4281, hsa-miR-185-5p,
hsa-miR-924, hsa-miR-6742-3p, hsa-miR-6726-5p, hsa-miR-4683, hsa-miR-8085, hsa-miR-4286, hsa-miR-6751-5p, hsa-miR-491-5p, hsa-miR-761, hsa-miR-377-5p, hsa-miR-19b-2-5p, hsa-miR-4662b, hsa-miR-1304-5p, hsa-miR-6882-5p, hsa-miR-3129-5p, hsa-miR-485-5p, hsa-miR-6790-3p, hsa-miR-765, hsa-miR-548v, hsa-miR-586, hsa-miR-30d-5p, hsa-miR-1-3p, hsa-miR-4469, hsa-miR-4693-5p, hsa-miR-3120-5p,
hsa-miR-33b-5p, hsa-miR-2117, hsa-miR-6827-5p, hsa-miR-6128, hsa-miR-4292, hsa-miR-887-3p, hsa-miR-378d, hsa-miR-130b-5p, hsa-miR-378a-5p, hsa-miR-6715b-5p, hsa-miR-6799-3p, hsa-miR-3165, hsa-miR-363-5p, hsa-miR-6848-3p, hsa-miR-377-3p, hsa-miR-4632-3p, hsa-miR-6835-5p, hsa-miR-6722-3p, hsa-miR-920, hsa-miR-105-5p, hsa-miR-637, hsa-miR-5702, hsa-miR-4736, hsa-miR-1285-5p, hsa-miR-4757-5p,
hsa-miR-133b, hsa-miR-106b-5p, hsa-miR-378i, hsa-miR-129-2-3p, hsa-miR-4738-3p, hsa-miR-375-3p, hsa-miR-4638-5p, hsa-miR-512-5p, hsa-miR-4434, hsa-miR-124-3p, hsa-miR-4500, hsa-miR-561-3p, hsa-miR-130a-3p, hsa-miR-143-5p, hsa-miR-424-5p, hsa-miR-6085, hsa-miR-7111-5p, hsa-miR-216b-3p, hsa-miR-8059, hsa-miR-330-5p, hsa-miR-302d-3p, hsa-miR-185-3p, hsa-miR-4471, hsa-miR-1288-3p, hsa-miR-376a-5p,
hsa-miR-1307-3p, hsa-miR-6780b-5p, hsa-miR-4284, hsa-miR-208a-5p, hsa-miR-98-5p, hsa-miR-6127, hsa-miR-4508, hsa-miR-5693, hsa-miR-3918, hsa-miR-1244, hsa-miR-4640-5p, hsa-miR-449c-5p, hsa-miR-1228-3p, hsa-miR-378h, hsa-miR-4531, hsa-miR-454-3p, hsa-miR-34a-3p, hsa-miR-196b-3p, hsa-miR-567, hsa-miR-6795-5p, hsa-miR-148a-5p, hsa-miR-4271, hsa-miR-93-5p, hsa-miR-6885-5p, hsa-miR-622,
hsa-miR-125a-3p, hsa-miR-769-5p, hsa-miR-4762-3p, hsa-miR-6090, hsa-miR-6731-5p, hsa-miR-6124, hsa-miR-100-3p, hsa-miR-449a, hsa-miR-378e, hsa-miR-6720-5p, hsa-miR-548ah-5p, hsa-miR-542-3p, hsa-miR-2277-3p, hsa-miR-1237-5p, hsa-miR-215-3p, hsa-miR-378a-3p, hsa-miR-6895-5p, hsa-miR-6765-5p, hsa-miR-5008-5p, hsa-miR-4677-3p, hsa-miR-519d-5p, hsa-miR-4742-5p, hsa-let-7a-5p, hsa-miR-6856-3p, hsa-miR-4748,
hsa-let-7d-5p, hsa-miR-149-5p, hsa-miR-3943, hsa-miR-302b-5p, hsa-miR-140-3p, hsa-miR-769-3p, hsa-miR-4722-5p, hsa-miR-96-5p, hsa-miR-516a-5p, hsa-miR-19a-3p, hsa-miR-6753-3p, hsa-miR-4673, hsa-miR-6878-3p, hsa-miR-6744-3p, hsa-miR-2115-5p, hsa-miR-940, hsa-miR-4635, hsa-miR-34b-5p, hsa-miR-6817-5p, hsa-miR-4697-3p, hsa-miR-4319, hsa-miR-520e-3p, hsa-miR-5703, hsa-miR-190a-3p, hsa-miR-3140-3p,
hsa-miR-18a-5p, hsa-miR-548ae-3p, hsa-miR-5088-5p, hsa-miR-3139, hsa-miR-1204, hsa-miR-9-5p, hsa-miR-874-5p, hsa-miR-6732-5p, hsa-miR-182-5p, hsa-miR-4762-5p, hsa-miR-99a-5p, hsa-miR-3178, hsa-miR-526b-5p, hsa-miR-6847-5p, hsa-miR-744-5p, hsa-miR-21-5p, hsa-miR-4802-3p, hsa-miR-214-5p, hsa-let-7e-5p, hsa-miR-548l, hsa-miR-6870-5p, hsa-miR-4665-5p, hsa-miR-15b-5p, hsa-miR-6799-5p, hsa-miR-505-3p,
hsa-miR-4505, hsa-miR-4645-5p, hsa-miR-329-3p, hsa-miR-520b-3p, hsa-miR-5006-5p, hsa-miR-6499-5p, hsa-miR-541-5p, hsa-miR-155-3p, hsa-miR-708-5p, hsa-miR-331-3p, hsa-miR-299-3p, hsa-miR-656-3p, hsa-miR-15a-5p, hsa-miR-520d-3p, hsa-miR-4755-3p, hsa-miR-3192-5p, hsa-miR-605-5p, hsa-miR-5003-5p, hsa-miR-6514-3p, hsa-miR-1976, hsa-miR-324-5p, hsa-miR-1268a, hsa-miR-4795-3p, hsa-miR-30a-3p, hsa-miR-1301-3p,
hsa-miR-504-5p, hsa-miR-640, hsa-miR-513b-3p, hsa-miR-7703, hsa-miR-4719, hsa-miR-3619-5p, hsa-miR-6888-3p, hsa-miR-3923, hsa-miR-646, hsa-miR-3689b-3p, hsa-miR-29b-3p, hsa-miR-34c-5p, hsa-miR-498-5p, hsa-miR-6747-3p, hsa-miR-6838-5p, hsa-miR-4306, hsa-miR-186-5p, hsa-miR-19b-3p, hsa-miR-302b-3p, hsa-miR-3173-5p, hsa-miR-4426, hsa-miR-660-3p, hsa-miR-518c-3p, hsa-miR-6133, hsa-miR-4713-3p,
hsa-miR-3919, hsa-miR-8084, hsa-miR-548am-3p, hsa-miR-6895-3p, hsa-miR-4793-3p, hsa-miR-455-3p, hsa-miR-451a, hsa-miR-9-3p, hsa-miR-25-5p, hsa-miR-6506-5p, hsa-miR-6785-5p, hsa-miR-125b-5p, hsa-miR-223-5p, hsa-miR-30c-2-3p, hsa-miR-6825-5p, hsa-miR-5591-5p, hsa-miR-4753-5p, hsa-miR-218-5p, hsa-miR-7106-5p, hsa-miR-422a, hsa-miR-7155-3p, hsa-miR-320b, hsa-let-7f-5p
